# hereditary sensory and autonomic neuropathy type 1C

Organism: Caenorhabditis elegans
Source: Alliance of Genome Resources disease annotations
Evidence codes: IEA electronic annotation

A hereditary sensory and autonomic neuropathy type 1 that has material basis in heterozygous mutation in the SPTLC2 gene on chromosome 14q24.

Associated genes (2):
- sptl-2 (Serine palmitoyltransferase 2): implicated via orthology, IEA based on SPTLC2 (Hsa)
- sptl-3 (Serine palmitoyltransferase 3): implicated via orthology, IEA based on SPTLC2 (Hsa)

Identifier: DOID:0070157
Synonyms: hereditary sensory and autonomic neuropathy, type IC; hereditary sensory and autonomic neuropathy, type IC, severe; hereditary sensory neuropathy type 1C; hereditary sensory neuropathy, type IC; HSAN1C; HSAN IC
Parent terms: is a hereditary sensory and autonomic neuropathy type 1
